Organism: Homo sapiens
Source: Harmonizome dataset GeneRIF Biological Term Annotations
Set type: biological term
Association: gene-biological term associations from literature-supported statements describing functions of genes
Measurement: association by literature curation

Genes (12):
AR, CUL4A, CUL4B, DDX21, DTL, FBXO11, H4C16, KMT5A, MIR502, PCNA, TP53, TWIST1

Set: set8
